# severe congenital neutropenia 2

Organism: Danio rerio
Source: Alliance of Genome Resources disease annotations
Evidence codes: IEA electronic annotation

An autosomal dominant severe congenital neutropenia that has material basis in heterozygous mutation in the GFI1 gene on chromosome 1p22.1.

Associated genes (2):
- gfi1ab (growth factor independent 1A transcription repressor b): implicated via orthology, IEA based on GFI1 (Hsa)
- gfi1aa (growth factor independent 1A transcription repressor a): implicated via orthology, IEA based on GFI1 (Hsa)

Identifier: DOID:0112131
Synonyms: SCN2; severe congenital neutropenia, autosomal dominant 2
Parent terms: is a autosomal dominant severe congenital neutropenia
